Disease: Abnormality of bone marrow cell morphology
Species: Homo sapiens
Database: DisGeNET, all sources
UMLS: C4021634
Class: Anatomical Abnormality

Score 0.1 to 0.3 (15):
ATM CCND1 CD28 CTLA4 EVC GLI1 HPGD IGH MYC SLCO2A1 TNFRSF1B CXCR4 LPIN2 DYNC2LI1 EVC2
